# G protein-coupled receptor signaling pathway

Organism: Rattus norvegicus
Source: Gene Ontology annotations
Aspect: biological process
Evidence codes: IBA biological aspect of ancestor; IDA direct assay; IEA electronic annotation; IEP expression pattern; IGI genetic interaction; IMP mutant phenotype; ISO sequence orthology; ISS sequence or structural similarity; NAS non-traceable author statement; TAS traceable author statement

The series of molecular signals initiated by a ligand binding to its receptor, in which the activated receptor promotes the exchange of GDP for GTP on the alpha-subunit of an associated heterotrimeric G-protein complex. The GTP-bound activated alpha-G-protein then dissociates from the beta- and gamma-subunits to further transmit the signal within the cell. The pathway begins with receptor-ligand interaction, and ends with regulation of a downstream cellular process. The pathway can start from the plasma membrane, Golgi or nuclear membrane.

Genes annotated directly (102):
- Adora1 (adenosine A1 receptor): involved in, IDA PMID:12764156; IEA; IBA
- Adora3 (adenosine A3 receptor): involved in, IDA PMID:12475223; IEA
- Adra2a (adrenoceptor alpha 2A): acts upstream of or within, ISO | involved in, IMP PMID:19965390; IEA; ISO
- Adrb1 (adrenoceptor beta 1): involved in, IDA PMID:12514203; IEA
- Adrb2 (adrenoceptor beta 2): involved in, IDA PMID:12514203; IEA
- Agt (angiotensinogen): involved in, IMP PMID:16286564; ISO
- Agtr1a (angiotensin II receptor, type 1a): involved in, IMP PMID:12446719; IMP PMID:9092554; IEA; ISO
- Akap13 (A-kinase anchoring protein 13): involved in, IMP PMID:20139090; ISS; ISO
- Apela (apelin receptor early endogenous ligand): involved in, ISS
- Aplnr (apelin receptor): involved in, IMP PMID:11359874; TAS PMID:14645236; IEA; IBA; 1 more
- Arhgef11 (Rho guanine nucleotide exchange factor 11): acts upstream of or within, ISO | involved in, IEA; IBA
- Arhgef12 (Rho guanine nucleotide exchange factor 12): acts upstream of or within, ISO | involved in, IEA; IBA
- Arrb1 (arrestin, beta 1): involved in, IDA PMID:1517224
- Arrb2 (arrestin, beta 2): involved in, IDA PMID:157224
- Avpr1a (arginine vasopressin receptor 1A): involved in, NAS PMID:1560825; IEA; IBA; ISO
- Avpr1b (arginine vasopressin receptor 1B): involved in, IDA PMID:19047484; IEA; IBA; ISO
- Avpr2 (arginine vasopressin receptor 2): involved in, TAS PMID:15452133; IEA; IBA
- Bdkrb1 (bradykinin receptor B1): involved in, TAS PMID:12411434; IEA; IBA
- C5ar2 (complement C5a receptor 2): involved in, TAS PMID:12899627; IEA
- Cartpt (CART prepropeptide): involved in, IDA PMID:15908120; IEA; IBA; ISO
- Ccr2 (C-C motif chemokine receptor 2): involved in, IMP PMID:18584881; IEA
- Cga (glycoprotein hormones, alpha polypeptide): involved in, ISS; IBA; ISO
- Cnr1 (cannabinoid receptor 1): involved in, IMP PMID:2165569; IEA
- Cnr2 (cannabinoid receptor 2): involved in, IDA PMID:12084572; IEA
- Cx3cl1 (C-X3-C motif chemokine ligand 1): involved in, IGI with Cx3cr1 (occurs in aortic smooth muscle cell; causally upstream of positive regulation of fractalkine production) PMID:12729461
- Cx3cr1 (C-X3-C motif chemokine receptor 1): involved in, IMP (occurs in aortic smooth muscle cell; causally upstream of positive regulation of fractalkine production) PMID:12729461; IEA
- Cxcl10 (C-X-C motif chemokine ligand 10): involved in, ISS; IEA; ISO
- Dear (dual endothelin 1, angiotensin II receptor): involved in, IMP PMID:9508787
- Drd3 (dopamine receptor D3): involved in, IMP PMID:15265811; IEA; ISO
- F2r (coagulation factor II (thrombin) receptor): involved in, IDA PMID:12372796; IEA
- F2rl1 (F2R like trypsin receptor 1): involved in, TAS PMID:12231404; IEA; IBA; ISO
- Fcna (ficolin A): involved in, ISS
- Ffar1 (free fatty acid receptor 1): involved in, IDA PMID:12496284; IEA; IBA
- Ffar2 (free fatty acid receptor 2): involved in, IDA PMID:23589301; IEA; IBA; ISO
- Ffar3 (free fatty acid receptor 3): involved in, IDA PMID:12496283; IEA; IBA; ISO
- Ffar4 (free fatty acid receptor 4): acts upstream of or within, ISO | involved in, IDA PMID:22279596; IEA; IBA
- Fshb (follicle stimulating hormone subunit beta): involved in, ISS; IEA; ISO
- Galr1 (galanin receptor 1): involved in, IDA PMID:8750821; IDA PMID:9578554; IEA
- Galr2 (galanin receptor 2): involved in, IDA PMID:9578554; IEA
- Gast (gastrin): involved in, IDA PMID:11788349; IBA; ISO
- Gcgr (glucagon receptor): involved in, IMP PMID:15687107; IDA PMID:17010343; IEA
- Gde1 (glycerophosphodiester phosphodiesterase 1): involved in, NAS PMID:10760272
- Ghrl (ghrelin and obestatin prepropeptide): involved in, IDA PMID:10604470
- Ghsr (growth hormone secretagogue receptor): involved in, IDA PMID:9092793; IEA; ISS; IBA; 1 more
- Gna12 (G protein subunit alpha 12): acts upstream of or within, IMP PMID:29453251 | involved in, IEA
- Gna13 (G protein subunit alpha 13): acts upstream of or within, IMP PMID:29453251 | involved in, IMP PMID:9092554; IEA
- Gnai1 (G protein subunit alpha i1): involved in, IMP PMID:11923410; IDA PMID:25037222; IEA; ISO
- Gnai2 (G protein subunit alpha i2): involved in, IDA PMID:11923410; IEA
- Gnao1 (G protein subunit alpha o1): acts upstream of or within, ISO | involved in, IMP PMID:18162464; IEA
- Gnaq (G protein subunit alpha q): involved in, IEA; ISO | acts upstream of or within, ISO
- Gnas (GNAS complex locus): involved in, IMP PMID:15687107; IEA
- Gnat2 (G protein subunit alpha transducin 2): involved in, IDA PMID:12917372; IEA
- Gnb1 (G protein subunit beta 1): acts upstream of or within, ISO | involved in, IMP PMID:9092554; TAS PMID:9622245; IBA
- Gnb5 (G protein subunit beta 5): acts upstream of or within, ISO | involved in, TAS PMID:9622245; ISO
- Gng3 (G protein subunit gamma 3): involved in, IMP PMID:9092554; IEA; IBA
- Gnrhr (gonadotropin releasing hormone receptor): involved in, IDA PMID:12050161; IEA; IBA
- Gpr158 (G protein-coupled receptor 158): acts upstream of or within, ISO | involved in, IEA; ISS; ISO
- Gpr171 (G protein-coupled receptor 171): involved in, IDA PMID:24043826; IEA; IBA; ISO
- Gpr183 (G protein-coupled receptor 183): involved in, IEA; ISS; IBA; ISO
- Gpr6 (G protein-coupled receptor 6): involved in, TAS PMID:11169503; IEA
- Gpr88 (G-protein coupled receptor 88): involved in, IEA; ISS; IBA; ISO
- Grk2 (G protein-coupled receptor kinase 2): acts upstream of or within, ISO | involved in, IDA PMID:12021252; IEP PMID:29081032; IBA
- Grk3 (G protein-coupled receptor kinase 3): involved in, IEP PMID:29081032; IBA
- Grpr (gastrin releasing peptide receptor): involved in, IDA PMID:2542758; IEA; IBA
- Hcrtr1 (hypocretin receptor 1): involved in, IDA PMID:12890892; IEA
- Hcrtr2 (hypocretin receptor 2): involved in, IDA PMID:12890892; IEA
- Igf2r (insulin-like growth factor 2 receptor): involved in, IMP PMID:19095737
- Il2 (interleukin 2): involved in, IMP PMID:11907831
- Itpr3 (inositol 1,4,5-trisphosphate receptor, type 3): involved in, IDA PMID:11788349
- Kiss1 (KiSS-1 metastasis-suppressor): acts upstream of or within, ISO | involved in, TAS PMID:12531466; IBA
- Kiss1r (KISS1 receptor): involved in, IMP PMID:16222076; IEA
- Lpar1 (lysophosphatidic acid receptor 1): acts upstream of or within, ISO | involved in, IMP PMID:16504475; IEA; ISO
- Lpar3 (lysophosphatidic acid receptor 3): acts upstream of or within, ISO | involved in, IMP PMID:16504475; IEA
- Mas1 (MAS1 proto-oncogene, G protein-coupled receptor): acts upstream of or within, ISO | involved in, IEA; IBA; ISO
- Npb (neuropeptide B): involved in, IBA; ISO
- Npw (neuropeptide W): involved in, IMP PMID:12130646; IBA; IEA; ISO
- Oprm1 (opioid receptor, mu 1): involved in, IDA PMID:11779147; IEA; ISO
- Or5v1b (olfactory receptor family 5 subfamily V member 1B): involved in, TAS PMID:15060004; IEA
- Oxtr (oxytocin receptor): involved in, IMP PMID:9575824; IEA; IBA
- P2ry1 (purinergic receptor P2Y1): involved in, IDA PMID:15152027; IDA PMID:20847060; IEA
- P2ry12 (purinergic receptor P2Y12): involved in, IMP PMID:11196645; IEA; IBA; ISO
- P2ry14 (purinergic receptor P2Y14): involved in, NAS PMID:9295203; IEA; IBA
- Pik3r5 (phosphoinositide-3-kinase, regulatory subunit 5): involved in, IBA; ISO
- Pik3r6 (phosphoinositide-3-kinase, regulatory subunit 6): involved in, IBA; IEA; ISO
- Plcb3 (phospholipase C beta 3): involved in, IMP PMID:16314422; IBA; IEA
- Plcd1 (phospholipase C, delta 1): involved in, IDA PMID:8663582
- Plce1 (phospholipase C, epsilon 1): involved in, IMP PMID:16314422; IBA
- Plppr4 (phospholipid phosphatase related 4): acts upstream of, ISS; ISO
- Prlh (prolactin releasing hormone): involved in, IMP PMID:15854142; IBA
- Prlhr (prolactin releasing hormone receptor): acts upstream of or within, ISO | involved in, IMP PMID:15854142; IEA
- Ptafr (platelet-activating factor receptor): involved in, IMP PMID:9495811; IEA; IBA
- Ptger1 (prostaglandin E receptor 1): involved in, IMP PMID:11595507; IEA
- Qrfpr (pyroglutamylated RFamide peptide receptor): involved in, IEA; ISS; IBA; ISO
- Rgs1 (regulator of G-protein signaling 1): involved in, ISS; IEA; ISO
- Rgs7 (regulator of G-protein signaling 7): acts upstream of or within, ISO | involved in, IEA; IBA; ISO
- Ric8a (RIC8 guanine nucleotide exchange factor A): involved in, IDA PMID:31155309; IDA PMID:32103024; IDA PMID:32126208; IBA; 2 more
- Ric8b (RIC8 guanine nucleotide exchange factor B): involved in, ISS; IBA; ISO
- S1pr1 (sphingosine-1-phosphate receptor 1): involved in, TAS PMID:11549339; IMP PMID:11557736; IEA
- S1pr2 (sphingosine-1-phosphate receptor 2): acts upstream of or within, IDA PMID:29453251; ISO | involved in, IEA
- Sucnr1 (succinate receptor 1): involved in, TAS PMID:11273702; IDA PMID:18836459; IEA; IBA; 1 more
- Taar1 (trace-amine-associated receptor 1): acts upstream of or within, ISO | involved in, IEA; IBA; ISO
- Tafa5 (TAFA chemokine like family member 5): acts upstream of or within, IDA PMID:29453251; ISO | involved in, IBA

Genes annotated directly: acts upstream of or within, ISO (12):
Atrnl1 Baiap3 Bhlha15 Entpd1 Entpd2 Kcnk2 Prex2 Rac1 Rac2 Rgs13 Rgs18 Vav1

Genes annotated directly: involved in, IEA (1538):
Tacr3, Gpr85, Or5b105, Or4e5, Calcrl, Or7g16, Or13a27d, Or51a25b, Or1o1, Or7e171d, Or6c216, Or51t1, Or5g24, Or1e27, Nmur1, Vom1r8, Or1aa2, Or2h1b, Gpr162, Or4c116, Or13d1, Vom2r1, LOC108348097, LOC134481888, Or1e22,
Or51e1, Olr1564, Or8c13, Gprc5a, Or52w1, Or1f31, Kctd16, Vom1r17, Xcr1, Or5h17c, Or7g30, Or6c208, Vom2r55, Or1e1fl1, Or4f6, Or8b44, Or6c6h, Or8h10, Or2ag13, Vom2r30, Or8b55, Or8b43b, Or4c125, Or52n4, Or2r3,
Or4k15c, Vom1r16, Or7g22, Or4k45, Or7g34, Or5m13b, Or9i16, LOC134482878, Npffr2, Or1j12, Olr271-ps1, Or5d46, Or5p73, Or7e174, Or2h15, Or4k48, LOC147995099, Or13a27b, Or10ak7e, Or10g3, Or1ad5, Or10a49, Gpr37, Or1f19e, Or2ag19,
Or2n1j, Rgs9, Or7g20, Or7d9, Vom2r15, Or5p66b, Or10ak14, Or1f20e, Cxcr5, Or1e32, Or9e1b, Or5k3, Tas2r119, Or51a25bl1, Or5p80, Or8b101c, Or56a3b, Olr1096, Or13a19c, Rgs3, Vom2r56, Or6c208b, Olr673, Or5p50, Olr1500,
Olr1675, Or7c70, Ntsr1, Or7a38e, Or52ab2b, Or4a66, Or5c1, Or4d2, Or8h7, Vom2r80, Or5an6, Or6c63, Or4b1d, Htr5a, Or12k8, Or56b2, Gpr157, Or12j2b, Or4x11, Or2ak6e, Or2c1, Olr1191, Tas2r143, Vom2r59, Or8s10,
Or14a257b, Or7a38b, Or52m2, Or3a1, Or6b1, Vom1r112, Or4k36, Or1x2d, Or12d14b, Or4q3, Or52e15, Or13c3f, Or6n2, Or7g23e, Vom1r94, Vom2r77, Olr5, Or5p5b, Or1af1, Tas2r140, Tas2r114, Or1f33, Or5d41b, Or6s1, Or3a1f,
Celsr2, Or4f5, Ptger3, Or7g23, Or6b13, Or10al4c, Or7a35, Vom2r64, Tas1r2, Adgre5, Or4p20, Or10j2, Vom1r78, Or7e177, Or10ag59b, Or5k15, Tas2r120, Vom1r100, Vom1r71, Olr220, Or52k1, Vom1r9, Or52s20, Crhr1, Or4c31,
Or6c76b, Vom1r41, Or6d12b, Vom2r63, Or5h25d, Or7g29, Or51b4b, Or5p72, Ntsr2, Or4a72, Or13c3b, Or1f21c, Or10d4, Gpr153, Or52n2b, Or7h7b, Vom2r36, Or13p5, Or4l1, Grm2, Or13p9, Vom1r79, Or5p76b, LOC120101681, Gpr39,
Or5h27b, Or52a20, Olr1454, Or2ak5e, Or2ak5f, Or2y1h, Ccr3, Or4a77d, Or52ae8b, Gpr180, Or6z1, Or6y1, Or4c58, Or8g18e, Vom2r10, Mrgprx2, Rgs17, Or51l1, Or10a5, Vipr1, Or10d5j, Tas2r7l, Or12d14, Vom1r85, Or52p2,
Kctd12, Or13c3, Or1r1, Gpr3, Fpr2l2, Lpar5, Or2l13, Adgrg4, Htr2a, Or13a26c, Or5ac23, Or8b50, Or5w15, Tas2r105, Or6k8, Or4k6, Gngt2, Or2a51, Gpr27, Or52s19, Olr1088, Or10d1, Or4c127, Or51a7, Or6k6,
Or51g1, Fpr2l3, Or13c7d, Olr520, Or5w8, Or5h17, Olr1469, Or8b46c, Or11g26b, Or10ak13, Vom1r68, LOC120094366, Or4c29, Vom1r15, Or2t26, Or4c3e, Or5b3, Or14c40, Or7a39, Or1j10, Or5au1, Or7g35, Htr1d, Or10al6, Or8b8,
Or2bd2, Or52h7, Or6d12c, Or2y1d, Or1j16, Or1e21b, Vom2r2, Or5k8, Or8c9, Vom1r75, Or2y1g, Or6p1, Or8g35, Or1o2c, Lgr4, Or7g26b, LOC120094365, Or52k2, Or2n1g, Olr1563, Or6b9, Adgra1, Or2f1b, Or8b1, Or52r1,
Tas2r123, Olr655, LOC108348195, Tas2r129, LOC120093759, Or52n2e, Or1j13b, Or52e3, Or13n4, Drd4, Olr1585, Or1o2b, Or1e1d, Or1e21, Or5t18, Or2m12, Or9a4, Vom2r71, Or8w1b, Vom1r95, Or6c212, Or2y12, Or52x1, Tas2r124, Or5p59,
Or13n4b, Or11a4, Or52e5b, Or52h2, LOC120100835, Tas1r3, Tas2r116, Vom2r79, Or51k1, Vom2r9, Or52z13, Or7g23b, Or4p4, Or5an1, Or1e1, Hrh2, Or5w20, Or10s1, Or14j10b, Ptgdrl1, Or10j5, Or5ac19, Or52n2f, Or10a48, Or52e8b,
Or8g30, Or7g33, Or10j7, Or51v8b, Adgrf2, Or1j13c, Adgrf4, Or5h25, Or52n4c, Or52n4e, Or51q1e, Or4c52, Gng12, Rrh, Or2a14, Or2ak4f, Or8b4, Or6al1, Or7d11c, Npffr1, Olr920, Gpr132, Htr2c, Vom2r67, Or5h18,
Or14a257c, Or51v14, Or1f19, Cul5, Or8k3, Vom2r46, Or2ag20, Vom2r60, Htr7, Or8b59, Or2w1c, Or4d5, Or7e169, Or1i2, Or55b4, Olr621, Or6c33b, Or5p76, AC107331.1, Gnal, Grm8, Ccrl2, Or4f52, LOC134484845, Or12e14,
Tas2r121, Or8g26c, Or7h8, Or5t5b, Or4b1, Or6c7, Vom2r33, Tacr2, Or13a27c, Or51ab3, Or51h1, Olr908, Vom1r101, Or1j13, Olr951, Or5w19, Vom2r29, Or8b46, Ackr2, Drd5, Or2y16, Gnai3, Or10am5, Or10x1b, Adcyap1r1,
Or1ak2, Tas2r104, Or9s23b, Vom1r84, Rorb, Olr1057, Or2f1, Rxfp3, Or1f30, Vom1r29, Or4a15, LOC134484882, Or1p1, Vom1r32, Or2t45b, Or1j15, Or13a26b, Or5g9, S1pr5, Or56b6b, Vom1r13, Npy1r, Or1j14, Or4c10b, Or10ag52,
Or1l8, Or14j3e, Or51f1g, Or10d5b, Or2y15, Or5p1, Or2t35, LOC134484849, Or2y13, Or2y1c, Lhcgr, Vom1r89, Or1n1, Or5p69, Vipr2, Or7g24, Vom1r82, Or8g26, Or51p1, Or5ac21, Or5d47, Or13p10, Or51b17, Or4k52, Tshr,
Or1e27b, Or7e169c, Ccr9, Vom1r22, Or7g34b, Or5w12, Or13a25, Or52ab2, Or2ak4, Or52e8, Or10g1b, Ptgir, Or5ae1, Vom2r58, Vom1r36, Vom2r8, Ghrhr, Or5w16, Or1e20b, Or4c109b, Or4k37, Or8s16, Glp2r, Vom2r72, Olr1433,
Or52a20l1, Or4c114, Vom2r27, LOC120094362, Or5aq1b, Or11g26, Or10x1, Or5j1, Or8s2, Or8b1d, Or8h6, Tas2r137, Or52s6, Or52ae7b, Or12e7, Or9g4b, Or2m13, Or8s5, Cxcr1, Vom1r76, Or12e10, Or5aq1d, Or2v2c, Tas2r126, Or1j19,
Or10a4, Olr1571, Gpr37l1, Olr952, Vom1r69, Or4c108, Or5ap2b, Or56a5, Or2d4, Or9r3, Or5w22, Or10q12, Or4p22d, Hrh4, Adora2b, Vom2r44, Or5aq1, Or4c11, Glp1r, Or4c99, Tm2d3, Or6c2b, Htr1b, Or7a36, Gprc5c,
Grm6, Vom1r99, Or4f14e, Adgra2, Olr35, Or5aq7b, Or7a37, Slc22a22, Or2j3, Or6c6b, Or4c15b, Or5ae2, Or1e34, Or4k51, Or5af1b, Or52b2, Or4c120, Tmem145, Or2ak4c, Or5an9, Vom2r19l1, Or2i1, Or56b2b, Adgrf5, Or1e1e,
Or9a2, Tas2r135, Or4f7b, Or5p69b, Or6c69d, Or4c15, Or51f2, Vom1r38, Vom1r43, ENSRNOG00000070772, Gpr62, Or4x5, Or7g25c, Vom1r6, Vom1r61, Or4p23, Or11g27, Or5an1b, Or10ak11, Vom1r92, Or12d2c, Vom2r48, Or4a71, Or9r3b, Vom2r57,
Or14j5, Or2t48, Adgrf1, Or4c110, Olfr164, Or10p1, Or4f59, Or52ad1, Or14c39, Or10ab5, Or6b3, Or52j3, Vom2r18, Or51a10, Or4k44, Or5p81, Or4x11c, Or14p1, Or10g9b, Or1l4b, Or8b12, Or10al27, Or52e18, Or12e13b, Or4a2,
Or2aj4b, Gpr165, Mchr1, Uts2r, Or4f4b, Or10h1, Or2f2, Tas2r13, Or12k5, Or7e171b, Gna15, Or51f1f, Or6c33, Or2d2, Or1m1, Or10z1, Or9g20, Or5p60c, Or8b46b, Olr1537, Or5p66, Or8g37c, Or6c1, Csprs, Ltb4r2,
Or6al2, Or12d13, Or4f6b, Or5af1, Or1ad6, Or4p8, Or2v2, Or3a4, Or51i2, Or2ag16b, Vom2r45, Or5ac23b, Or8h9, Or5ar1, Or11g2, Or52b4, Or51s1, Olr1090, Or1f29, Or8b49, Or9k2, Trhr, LOC120093836, Or8g20b, Ccr1,
Vom2r66, Gprc5d, Or9g3, Or13a23, Or2t29, Or6aa1, Or13a18c, Mc2r, Or1a1b, Olr59, Vom1r31, Or4k50, Olr1520, Or5h24b, Or13p8b, Or4k5, Gpr26, Or4f58, Or13p4, Or4f7, Or13c7b, Or13f5l1, Or2ak5, Htr6, Tas2r103,
Or52e7, Or4a66b, Or52s1b, Gng10, Or1e16d, Or5o1, Or51f4, Vom2r35, Or5af1c, Vom2r37, Vom2r11, Sstr5, Tas2r106, Or12e8, Ccr6, Or52e15c, Or6c69b, Or1e35, Or5ac15, Tas1r1, Nlrp6, Or4a78, Or10v1, Vom2r70, Or4f15,
Or12k7, Or5m13, Or6d13, Or52l1b, Or7g33c, Or4p7, Vom2r24, LOC134484904, Or4f53b, Tas2r108, Chrm1, Or6a2, Vom2r61, LOC134484837, Or1x2, Vom2r43, Or13a27, Or8g35b, Or5h24, Vom2r75, Or7g25, Olr623, Olr726, Agtr1b, Or10d5jl,
Olr1505, Or5b95, Or10ak7b, Or4m1, Or8b12d, Or13c3c, Or52n20, Or2g1, Or4a80, Tas2r138, Vom2r65, Adgra3, Or8g20, Or4n5, Or4a70, Gabbr1, LOC134484821, Or4f4a, Or5d14, C3ar1, Gng2, Or6d15b, Or7d10, Or1e1c, Or4f14,
Or51q1d, Or4k46, Gabbr2, Or2h2c, Or5e1, Or11h4c, Or51r1, Or2ak6c, Or52ac1, Or56b2k, Chrm5, Or10ag52b, Vom2r38, Or4k77, Or2d2b, Or2b4, Celsr1, Or14c39b, Or4f53, ENSRNOG00000068544, Or1j21, Vom2r53, Or51ah3, Fpr2l1, Or51f5,
Cmklr2, Vom1r34, Or7e176b, Or4f61d, Grm5, Or52ae8, Olr1471, Or1j1, Vom2r3, Or6b6, Ptger2, Or1e33, Or2n1l, Or10u3, Or13c7e, Or6d15, Or5a1, Vom1r72, Or5p60d, LOC134484903, Or2a57, Vom2r34, Or2ab1, Vom1r73, Or51aa2,
Rxfp1, Or2n1i, Or7e173b, Or51a25, Vom1r45, Or5p4, Or2l5, Or1j12b, Or4p19, Vom1r113, Or11h4d, Or5t5, Mc5r, Vom2r40, Or51k2, Or13a19b, Or5ac22, Or10d4b, Gpr173, Or1n1b, Vom2r16, Vom1r2-ps1, Or14j5e, Or52m1, Olr387,
Or10d1b, Or13c3g, Or6k2, Or2r11, Or7g32, Or2d3, Or8b45, Or2n1, Or4k48b, Adra1a, Or7a38d, Or10aa1, Or51h5, Or6c75, Vom2r25, Or2n1k, Or7g12, Or5m5, Or52e19, Tas2r131, Vom1r62, Or1f20b, Or4k1l1, Or4c107, Or1e26b,
Or6c38, Olr1481, Tas2r109, Or4c122, Or6c70, Or6c201, Or1f20, Or6z5, Or2d3c, Olr703, Or8c16c, Or4f60b, Or11h6, Or13a1, Or10c1, Or8g2c, Or10ag54b, Grm3, Gpr161, Ccr1l1, Or1l4, Or6f1, Cxcr2, Or5ak25, Or2y1e,
Or52n3, Or11h4, Or6z3, Or4s2, Or10ak14b, Or2ak4e, Or6c35d, LOC134484036, Or8b46d, Or2ah1, Or4c31b, Tas2r130, Or6ae1, Or4c104, Or4c129, Or9s18, Or14j5c, Or13a26, Vom1r37, Or5p58, LOC120101452, Tacr1, Or5k14, Tas2r125, Vom2r5,
Or5h17b, Vom2r78, Vom1r40, Or4x6, Oprk1, Or51q1, Or6c2, Or10j3b, Or1p1e, Or4a81, Or2a52, Or5g27b, Vom1r110, Olr943, Or4c3, Or5w13b, Or7g23c, Or7e173, Or6d13c, Or5h25b, Or52n1, Or1f21, LOC120093107, Or5p79, Or52n2,
Or5g27, Vom2r13, Or6c68, Gpr119, Or10q1, Vom1r30, Or13c25, Or2b11, Or2ad1, LOC120093079, Or51a39, Or2ag2, Or10a3, Or2n1h, Olr1052, Or5b102, Or6n1, Or9e1, Or5aq6, Or7a38, Or6c6i, Or4c124, Or10aa3, LOC134484885, Or10ag59,
Mlnr, Or4c105, Or5bs2, Adrb3, Mc1r, Or10a2, Or5p78c, Or52n1b, Vom2r12, Olr906, Olr1093, Or52e4, Or4c111, Or2ag17, Or2t47d, Or9s13, Or4c102, Olr1214, Lgr6, Or5d20, Vom1r93, Vom1r47, Or5w8b, Or10w1, Or10w3,
Or4k49, Olr716, Or2t45, Or10ak7f, Or5p60b, Tbxa2r, Vom1r1, Or10ag2, Olr1102, Or2a7, Or1s2, Or1j15b, Or5b12, Or12d2, Vom1r67, Or4g16, Or14j6, Or1o2e, Or6c8, Vom1r102, Or14a260, Or2t48d, Or4c117, Or7a38c, Or10d3,
Vom1r104, Or6all1, Vom1r57, Or4a69, Or8g52, Or2w1, Or5b106, Or3a1e, Or2b2, Or52h1, Sstr4, Or5k16, Or6d12, Gprc5b, Or10j27, Tas2r134, Ackr3, Or1e23, Vom1r27, Or14a258, Or56b6, Or2t44b, Or8b101b, Tas2r139, Olr1877,
Or10n7, Or10p22, Or2ag18, Or1f21b, Or13m2, Or52ae7, Gpbar1, Or51f23c, Or5g25, Or7h7, Or4d2b, Or4a73, Or12d2b, Or4d6, Vom1r60, Vom2r42, Or12j5, Or5as1, Or8c20, Vom1r23, Or6d13b, Olr1869, Or8k31, Vom1r114, Vom1r108,
Or6c213c, Vom1r21, Or5be3, Or7g26, Or2w6, Or2q1, Or9s14, ENSRNOG00000067327, Vom2r51, Vom2r28, Olr990, Or4c123, Or1e25, Or6c66b, Or4k2, Vom2r6, P2ry10, Ccr7, Or4a77c, Or10ag57, Or52b1, Or4d10, Vom1r90, Or7e171, Olr765,
Or51v8, Or1j8b, Or8b44b, Or1e28, Or4p22e, Or2aa1, Olr1092, Vom1r44, Or4c31c, Vom2r32, Or2h2, Or5p5, Gpr68, Or6aa1b, Or7c19, Or4b13b, Sstr3, Or12j2, Vom2r26, Or2a20, Or4f57, Or2a25, Oprl1, Or2ag1, Or6c69e,
Kctd8, Or2w2, Or2k2, Or5bb12, Cxcr6, Or14j3b, Olr1400, Or10ab4, Or4c12, Or10v9b, Tas2r107, ENSRNOG00000064353, Or4f7c, Vom2r52, Or5w17, Vom2r69, Or5p6, Or5ac24, Adgrf3, Olr1451, Or51ag1, Or6c211, Or13a18b, Or52e5, Or10d4c,
LOC120095328, Or4g7, Or51f1, Chrm3, Or52j3b, Gpr146, Or12d14c, Ccr10, Or5p6b, Or10ak7, Gpr20, Or10p1l1, Or4k42b, Or4c117b, Gpr21, Or4f60, Or5p78, Or2v1, Vom2r54, Or7a44, Or6c206, Or10h1d, Or1ad8, Or5h26b, Vom1r66,
Gabrb1, Or55b10, Olr1720, Or52ab4, Or10g1, Or4a77, Or4e1, Or5b124, Or6c213f, Or2ag19b, Or2a5, Or1a1, Or52z14, Slit2, Or1j20, Or6c214, Or14n1, Or14j15, LOC134478863, Adgrg6, Or14j3, Vom1r96, Or11m3, Or52e2, Or2t6,
Or11n2, Vom1r106, Or2y14, Or4c35, Vom2r7l1, Or4c112, LOC100912028, Or8h11, Or10al7, Gpr101, Vom2r31, Olfr1350, Or4f61b, Vom1r98, Or13l2, Vom1r20, Or5aq7, Or51i1, Tas2r144, Or4f56, Or2l13c, Or5a21, Or5ac25, Or5p56, Or2d36b,
Or7g21, Or1o11c, Slc39a9, Or2t1, Or13a27e, Or13c7c, Mc4r, Vom2r19, Or1o11, Or7g41, Or2g7, Or5d40, Or9r3c, Gpr156, Or51b4, Or13f5, Ccr4, Or52i2, Or1f20d, Or10ag54, Ltb4r, Or6f2, Or5g29, Or52d13, Or4f62,
Or2t47e, Or8s8, Or5b21, Or11l3, Or10g9, Or1f32, Or13j1, Or4d11, Vom1r11, Vom1r107, Or1ad1, Or7a41, Or7e166, Vom2r76, Or51k7, Kctd12b, Gng13, Or4c124b, Or12e1, Or7d12, Or11g24, Adra1b, Or51b6b, Or4k1, Or12j4,
Or5b116, Or6c3b, Or12k7b, Or6c215, Or51ac3, Or6z7, Olr1493, Or1j16b, Or12e9, Or4c112b, Or4p18b, Cysltr1, Or6c35, Vom2r68, Or2n1el1, Or5b113, Or1f19f, Or7e173d, Or7g18, Rgs20, Chrm2, Gpr61, Or4c10, Or2n1n, Or4e2,
Vom1r87, Or2aj4, Or8b1c, Tas2r117, Vom1r58, Or4n4, Or51a41, Or1f29l1, Or14a257d, Or14a257, Npy5r, Or6k4, Or10g3c, Or2h1, Or4a77e, Vom1r7, Or52e15b, Or5b123, Or4a68, Or6c1h, Or5g28, Vom1r35, Or8k23, Or5h26, Or1f45,
Vom2r50, Or10d1g, Or2ak5b, Or4p22, Ptgdr, Vom2r73, Or7g89, Or6b2, Olr947, Or6c88, Or52l1, Or14j3d, Or2t43, Vom1r70, Gna14, Or2p2, Gpr50, Or6c6f, Or6c214b, LOC103690913, Or7e178, Or4d10c, Or52n4d, Or10k2, Olr1177,
Vom1r103, Or13a18, S1pr3, Or14c43, Tm2d2, Tas2r113, Mtnr1a, Vom1r55, Or10al5b, Or4p18, Vom2r4, Tas2r102, Or4f47, Or5a3, Vom1r74, Or10g6, Vom1r4, Olr36, Or11h23b, Or1e18, Or10ac1, Adra1d, Or6d14, Vom1r77, Or2v2b,
Or1e35b, Npsr1, Or10ah1-ps1, Or14j1, Or1f28, Or10h28, Or2t44, Or2ak6b, Vom2r62, Or52z12, Or5w14, Or6c35f, Or1e31, Or52d1, Galr3, Or4a77b, Vom1r88, Or5h27, LOC134486299, Or2ag16, Vom1r34l1, Olr1610, Or52ae10, Or51b6, Or8b53b,
Or6x1, Hrh3, Or6c219, Or6c3, Or5p68, Or5an10, Or13e8, Vom1r39, Or4k15, Vom1r49, Or6c207, Or2n1e, Or4c105b, Or4c31e, Vom1r97, Vom1r50, Chrm4, Or52h9, Vom2r7, Or10ag58, Or5b109, Or9s14b, Ptgfr, Or1j22, Or13c7,
Or5w18, Tm2d1, Or2ak5d, Or5w11, Or51a42, Or6e1, Or51d1, Or52s1, Olr1428, Olr385, Pth2r, Calcr, Or13c9, Tas2r118, Or4c1, Olr551, Or4g17, Or4b1c, Or51a7b, Or1q1, Mc3r, Or6c3d, Or5w13, Gpr179, Ednra,
Or1x2c, Or1n2, Adgre4, Or2g25, Or1x2b, Or4f14f, Vmn2r116l-ps13, Or4c109, Or7e176, Olr193, Ackr4, Or13a19, Or4c121, Or8w1, Gpr84, Vom1r81, Vom1r10, Celsr3, Or1b1, Olr936, Or14j5b, Or6c74, LOC120098956, Or9s23, Or7r1,
Or4f14d, Or7g31, Htr1f, Or10j3, Or1f27, Or51g2, Or52e51, Or51l14, Or5t7, Or6c202e, Or6c69, Or9s15, Tas2r136, Tas2r110, Lgr5, Or2ag2b, Or2at1, Or52p1, Or5k17, Grm7, Or13g1, Or2y11, Or12d17, Or4c108b, Vom2r49,
Or13c3e, Or2t47, Vom2r47, Or2r3b, Gpr82, Or10al4b, Or4a15b, Olr1024, Or4z4, Or10u3b, Or52r1c, Or4c115, Or9s27, Rxfp2, Or10a3c, Or13p3, Olr1143, Vom2r23, Grm4, Or2d36, Gnaz, Or4x13, Ptger4, Or4f54, Or7g17,
Or4k35, Or4a47, Or51af1, Cysltr2, Gipr, Or1e16, Or12j3, Or1j4, Vom2r17, Htr5b, Or6c202, Or1o2, Or10d5

Genes annotated directly: involved in, IEA; IBA (233):
Ackr5, Or5t9, ENSRNOG00000069156, Or8b37, Or5al5b, Mrgprb4, Or8k16, Lpar4, Or8b9, Adgrl1, Or8k1, Or9m1l1, Or8c10, Or9i13, Or8c18, Or8b1b, Adgrl2, Nmbr, Or8g28, Or8j3b, ENSRNOG00000066920, Or5b123b, Or8g37b, Or8k16b, Mrgprgl1,
Olr1198, Or8g18c, Gpr63, Or9g10, Or8g50b, LOC100359656, Gng11, Mrgprg, Taar7d, Or8b12c, Bdkrb2, Or8i2, Or8b54b, Mrgprb13, Or8c16, Adgrl4, Or8k32, Or5al1, Or5ap2, Or8k33, Pgr15l, Adgrl3, Brs3, Mrgpre, Or8a1b,
Or8k24, Or5m8, Or8b3c, Opn1sw, Or9m1b, Gpr22, Olr440, Or8k20, Or8g24, Or8b51, Taar7e, Taar8a, Or8g34b, Or5w1, Adgrg5, Or8k39, Mrgprx2l, Gpr34, Or5b107, Or8k25, ENSRNOG00000066038, Or5b104, Or5al7, Or5bh3, Or5i1,
Or8h10c, Agtr2, Olfr1177, Or5b100, Adgrg2, Or8u9, Or8g52b, Or5d37, Lpar6, Gng7, Or8h10b, Taar7b, Or5m11, Or5p53, Or8g20e, Or8c17, Gpr150, Or5t16, Or9g4, Gpr25, P2ry4, Or5l14b, Or5t9b, Gpr18, Mrgprx1,
Or8b35, Gpr141, Or9q1, Or8h7b, Or9i14, Or5p52, Or9q2, Or8b39, Mrgprb3l, Gpr17, Or5d45, Or8g36b, Mrgprd, Mrgprb3, Or8b101, Or8u8, Or5m3, Gng8, Gpr45, Or5ak22, LOC100361204, Opn5, Or9i2, Mrgprb2, Or8g34,
Or8g17d, Taar3, Prokr2, Opn1mw, Or8b57, Taar5, Or8a1, Or8b52, Or5m10, Qrfprl, Or8g50, Or5ak24, Or5b99, Gng14, Adgrg1, Taar7g, P2ry6, Or8k40, Or8g2, Gng4, Taar7a, Or5b116b, Or8b101d, Taar2, Or8b43,
Or5d35, Or8b54c, Gpr135, Adgre1, Adgrb3, Mrgprb5, Gpr52, Or5b104b, Rgr, LOC120093062, Or8g21, Or8g37, LOC102555599, Oxgr1, Taar7c, Or8b47, Gpr174, Gng5, Opn4, Or8c11, Taar4, P2ry13, Or8j3, Or9i1b, Or8u3,
F2rl3, Mrgprx3, Or8k27, Taar7h, Adgrg7, Or5d41, Or8b56, Taar8b, Taar8c, Or8u10, Arhgef1, Or8c15b, Or5b24, P2ry2, Gpr152, Or5b96, Mtnr1b, Hcar2, Gngt1, Or8g51, Or8d6, Or5b12b, ENSRNOG00000066602, Or8b51b, LOC103691839,
Cckar, Or5ak4, Or5m9, Or5b114, Or5b17, Or5l13, Olr1271, Or8g4, LOC102554388, Mas1l, Or8g36c, Prokr1, Adgrb1, Or5m10b, Or8d4, Taar6, Or8k22, Or8g23, Or9g19, Or8b53, Or5d14l1, Or8k30b, Or8b3, Opn3, Or8c19,
Mrgprf, Or8b56g, P2ry10b, Or5d18, Gpr142, Or5b95l1, Or8b42, Or8c10b

Genes annotated directly: acts upstream of or within, ISO | involved in, IEA (15):
Fpr1, Drd1, Gna11, Adora2a, Sstr2, Gnat3, Gpr12, Gpr4, Drd2, Fpr3, Ednrb, Gprc6a, Sstr1, Crhr2, Gnat1

Genes annotated directly: involved in, IEA; ISO (32):
- Edn1 (endothelin 1)
- Pth (parathyroid hormone)
- Gpr65 (G-protein coupled receptor 65)
- Cckbr (cholecystokinin B receptor)
- Gpr35 (G protein-coupled receptor 35)
- Fcnb (ficolin B)
- S1pr4 (sphingosine-1-phosphate receptor 4)
- Htr4 (5-hydroxytryptamine receptor 4)
- Sctr (secretin receptor)
- Adgrv1 (adhesion G protein-coupled receptor V1)
- Htr1a (5-hydroxytryptamine receptor 1A)
- Fpr2 (formyl peptide receptor 2)
- Gpr31 (G protein-coupled receptor 31)
- Npy (neuropeptide Y)
- Areg (amphiregulin)
- Nmur2 (neuromedin U receptor 2)
- Abca1 (ATP binding cassette subfamily A member 1)
- C5ar1 (complement C5a receptor 1)
- Gpr83 (G protein-coupled receptor 83)
- Pth1r (parathyroid hormone 1 receptor)
- Cngb1 (cyclic nucleotide gated channel subunit beta 1)
- Oprd1 (opioid receptor, delta 1)
- Cxcr4 (C-X-C motif chemokine receptor 4)
- Npy4r (neuropeptide Y receptor Y4)
- Inpp5k (inositol polyphosphate-5-phosphatase K)
- Ccr8 (C-C motif chemokine receptor 8)
- Or1d2 (olfactory receptor family 1 subfamily D member 2)
- Npbwr1 (neuropeptides B and W receptor 1)
- Grm1 (glutamate metabotropic receptor 1)
- Ccr5 (C-C motif chemokine receptor 5)
- Fshr (follicle stimulating hormone receptor)
- Adgrd1 (adhesion G protein-coupled receptor D1)

Genes annotated directly: involved in, ISO (20):
Akr1c2, Akr1c3, Apoa1, Apoc3, Apoe, App, Cav2, Ccl21, Ccl25, Dgkq, F2, Ins2, Insr, Lrrc15, Pik3cg, Pmch, Pthlh, Pyy, Scn11a, Tac1

Genes annotated directly: involved in, IEA; IBA; ISO (14):
- Adgrb2 (adhesion G protein-coupled receptor B2)
- Adgrg3 (adhesion G protein-coupled receptor G3)
- F2rl2 (coagulation factor II (thrombin) receptor-like 2)
- Gper1 (G protein-coupled estrogen receptor 1)
- Gpr143 (G protein-coupled receptor 143)
- Gpr15 (G protein-coupled receptor 15)
- Gpr151 (G protein-coupled receptor 151)
- Gpr19 (G protein-coupled receptor 19)
- Gpr55 (G protein-coupled receptor 55)
- Gpr75 (G protein-coupled receptor 75)
- Gpr87 (G protein-coupled receptor 87)
- Hcar1 (hydroxycarboxylic acid receptor 1)
- Rho (rhodopsin)
- Taar9 (trace amine-associated receptor 9)

Genes annotated directly: involved in, ISS; ISO (5):
- Bcar1 (BCAR1 scaffold protein, Cas family member)
- Ccl5 (C-C motif chemokine ligand 5)
- Gpr15lg (G protein-coupled receptor 15 ligand)
- Rapgef2 (Rap guanine nucleotide exchange factor 2)
- Rgs16 (regulator of G-protein signaling 16)

Genes annotated directly: acts upstream of or within, ISO | involved in, IBA (5):
Prex1, Ramp1, Ramp2, Ramp3, Rgs7bp

Genes annotated directly: acts upstream of or within, ISO | involved in, IEA; ISO (5):
- Adra2b (adrenoceptor alpha 2B)
- Adra2c (adrenoceptor alpha 2C)
- Gpr139 (G protein-coupled receptor 139)
- Lpar2 (lysophosphatidic acid receptor 2)
- Npy2r (neuropeptide Y receptor Y2)

Genes annotated directly: involved in, IEA; ISS; ISO (7):
Hrh1, Ptgdr2, Cmklr1, Htr2b, Casr, Cxcr3, Gpr176

Genes annotated directly: involved in, IBA (9):
- Gnb3 (G protein subunit beta 3)
- Tpra1 (transmembrane protein adipocyte associated 1)
- Plcb2 (phospholipase C, beta 2)
- Gnb4 (G protein subunit beta 4)
- ENSRNOG00000066938
- Rgs9bp (regulator of G protein signaling 9 binding protein)
- Gnb2 (G protein subunit beta 2)
- Tshb (thyroid stimulating hormone subunit beta)
- Plcb1 (phospholipase C beta 1)

Shown not to apply (1):
- Lancl1 (LanC like glutathione S-transferase 1): involved in, ISS; ISO

Further genes annotated to more specific terms (229):
Camk2a, Sct, Adcy7, Anxa7, Nmb, Dgkh, Nts, Pnoc, Jak2, Adcy8, Sh2b3, Ccl12, Mpl, Insl3, Prkaca, Ackr1, Scg5, Alox15b, Ang2, Scp2, Prkd3, Homer1, Prkd1, Abl1, Gip,
Esr1, Stat5a, Bcar3, Prkar2b, Ca2, Cdk5r1, Gcg, Pth2, Ezr, Zdhhc21, Grp, Rapgef4, Homer2, Actn2, Cxcl6, Palm, Adcy2, Gpr149, Ccl2, Dgke, Npff, Anxa1, Glra2, Sorl1, Cxcl13,
Rln1, Npr3, Sphk2, Iapp, Dgkb, Nmu, Prkd2, Tgm2, Adcy9, Prkar2a, Dgka, Pde6c, Nr3c2, Dgkk, Calcb, Ahcyl1, Slc26a6, Pf4, Pla2g2a, Dgkg, Edn2, Cav1, Rit2, Rgs8, Sphk1,
Ccl6, Itpr2, Dgki, Rasgrp4, Thpol1, Fzd2, Abl2, Ucn, Rbm15, Glra1, Psap, Nps, Trh, Pdyn, Dagla, Ghrh, Pcp2, Adcy4, Oxsr1, Tcp11, Pomc, Lyn, Rap1b, Fabp1, Prkar1a,
Vip, Cenpi, Rack1, Lmbrd2, Vps54, Ccl19, Ace, Slc1a1, Ecel1, Prkcg, Ccl3, Ereg, Iqgap2, Htt, Muc19, Agtrap, Ppy, Vegfa, Homer3, Ncstn, Fam114a1, Prkcb, Glrb, Apln, Stim1,
Ptk2b, Blvra, Wbp1l, Rims2, Stk39, Plcb4, Qrfp, Trpm1, Ecrg4, Penk, Cck, Six1, Nms, Pde4d, Hcrt, Dgkz, Adcy3, Dorip1, Trem2, Nme2, Hpgd, Tac4, Wnt5a, Sele, Fbn1,
Ucn3, Crh, Cort, Entrep1, Sst, Adrm1, Tyro3, Ucn2, Adm, Cxcl9, Grid1, Ccl7, Nherf1, Spns2, Akt1, Nppa, Adm2, Tff2, Grk1, Ano1, Pde2a, Rap1a, Wnk1, Ccl1, Rgs10,
Pln, Tac3, Mfsd2b, Pik3cb, Cxcl12, Smo, Akap5, Plek, Gphb5, Nppb, Orai1, Klf16, Adcyap1, Xcl1, Adcy6, Crcp, Src, Lhb, Ccl24, Fyn, Plch2, Flna, Myh9, Adcy1, Rela,
Foxc1, Itpr1, Cxcl17, Psapl1, Ccl11, Sigmar1, Npvf, Calca, Ccl4, Prkacb, Prkar1b, Grik3, Adcy5, Gpha2, Kcnq1, Crkl, Adissp, Dgkd, Gal, Agrp, Grk5, Akap12, Rap1gds1, Cib1, Cdc42,
Sort1, Cacna1d, Cxcl11, Marco

Identifier: GO:0007186
Synonyms: G protein coupled receptor protein signaling pathway; G protein coupled receptor protein signalling pathway; G-protein coupled receptor protein signal transduction; G-protein coupled receptor protein signaling pathway; G-protein coupled receptor signalling pathway; G-protein-coupled receptor protein signalling pathway
Parent terms: is a signal transduction
Child terms with annotated genes: sphingosine-1-phosphate receptor signaling pathway (16); G protein-coupled receptor signaling pathway, coupled to cyclic nucleotide second messenger (33); adenylate cyclase-modulating G protein-coupled receptor signaling pathway (269); phospholipase C-activating G protein-coupled receptor signaling pathway (150); G protein-coupled dopamine receptor signaling pathway (27); G protein-coupled acetylcholine receptor signaling pathway (19); G protein-coupled glutamate receptor signaling pathway (15); tachykinin receptor signaling pathway (9); neuropeptide signaling pathway (103); G protein-coupled opsin signaling pathway (10); phospholipase C-inhibiting G protein-coupled receptor signaling pathway (2); phospholipase D-activating G protein-coupled receptor signaling pathway (4); bombesin receptor signaling pathway (3); G protein-coupled purinergic receptor signaling pathway (8); G protein-coupled opioid receptor signaling pathway (9); angiotensin-activated signaling pathway (22); somatostatin receptor signaling pathway (6); cannabinoid signaling pathway (7); complement component C5a signaling pathway (4); cholecystokinin signaling pathway (3); gastric inhibitory peptide signaling pathway (2); thromboxane A2 signaling pathway (1); thyroid-stimulating hormone signaling pathway (1); follicle-stimulating hormone signaling pathway (9); luteinizing hormone signaling pathway (3); apelin receptor signaling pathway (3); leukotriene signaling pathway (5); chemokine-mediated signaling pathway (71); thrombin-activated receptor signaling pathway (10); adrenergic receptor signaling pathway (22); endothelin receptor signaling pathway (14); G protein-coupled receptor signaling pathway involved in heart process (1); calcitonin family receptor signaling pathway (11); G protein-coupled serotonin receptor signaling pathway (20); Rho-activating G protein-coupled receptor signaling pathway (6)
